microRNA set: Pcdhb22
Species: Mus musculus
Database: miEAA, miRTarBase mature

microRNAs (2):
- mmu-miR-30e-5p
- mmu-miR-124-3p
